Organism: Caenorhabditis elegans
Source: Gene Ontology annotations
Aspect: biological process
Evidence codes: IGI genetic interaction

Genes annotated directly (1):
- sds-22 (Protein phosphatase 1 regulatory subunit SDS22 homolog): involved in, IGI with zyg-1 PMID:17446307; IGI with zyg-1 PMID:28103229

GO term: negative regulation of centriole replication
Any process that stops, prevents, or reduces the frequency, rate or extent of centriole replication.
Identifier: GO:0046600
Synonyms: down regulation of centriole replication; down-regulation of centriole replication; downregulation of centriole replication
Parent terms: is a negative regulation of centrosome duplication; is a regulation of centriole replication; is a negative regulation of organelle assembly
Regulates: negatively regulates centriole replication
